Organism: Homo sapiens
Source: DGIdb

Targets (10):
- MTOR (mechanistic target of rapamycin kinase): inhibitor; GuideToPharmacology
- PIK3CA (phosphatidylinositol-4,5-bisphosphate 3-kinase catalytic subunit alpha): inhibitor; ChEMBL, GuideToPharmacology
- PIK3CB (phosphatidylinositol-4,5-bisphosphate 3-kinase catalytic subunit beta): inhibitor; ChEMBL
- PIK3CD (phosphatidylinositol-4,5-bisphosphate 3-kinase catalytic subunit delta): inhibitor; ChEMBL
- PIK3CG (phosphatidylinositol-4,5-bisphosphate 3-kinase catalytic subunit gamma): inhibitor; ChEMBL, TTD
- PIK3R1 (phosphoinositide-3-kinase regulatory subunit 1): inhibitor; ChEMBL
- PIK3R2 (phosphoinositide-3-kinase regulatory subunit 2): inhibitor; ChEMBL
- PIK3R3 (phosphoinositide-3-kinase regulatory subunit 3): inhibitor; ChEMBL
- PIK3R5 (phosphoinositide-3-kinase regulatory subunit 5): inhibitor; ChEMBL
- PTEN (phosphatase and tensin homolog): JAX-CKB

Compound: PAXALISIB
